PGR (progesterone receptor)
Homo sapiens, ChEA3 tissue library, circulatory

Content: genes co-expressed with the factor in samples of this tissue

Co-expressed genes (300):
ZNF483, CCDC144CP, RCAN2, FYB2, EEF1DP3, PCDHB16, RNF180, MPP7, SMIM8, SYNPO2L, GPRASP1, BCO2, MYH11, TAS2R4, MTND4P7, RP11-795J1.2, ZNF571, PPP1R12B, TMEM71, CA1, HSPE1P19, RABGAP1L, VSNL1, RPL31P20, ASH1L,
ZNF721, TTN, ZNF793, SOX6, SPATA31G1, FAM227B, RP11-741G21.1, GALR1, CORIN, CMKLR1, PLEKHM3, ZNF518A, PARGP1, ARHGEF9, TPRXL, AC004076.7, NIBAN1, RP11-220I1.4, ETF1P2, CMSS1, CLIC5, CACNA1C, USP6, SNX29P2, RP11-453N18.1,
ZNF676, ZNF33A, C8orf34, ATRNL1, NKAPP1, RP11-420K10.1, SNX18P3, DMD, MTND1P16, RP11-245G13.1, DPY19L2P1, SLFN12L, HEYL, DLG2, AC074367.1, MTND3P6, CTXND1, ANO5, CCSER1, PRELP, SLMAP, HLF, STYXL2, MYL7, ZNF774,
PLG, GPR22, CMYA5, RP11-106D4.3, AP000857.2, MGAT4C, ZNF680P1, ZNF204P, NEBL, MAOB, POF1B, TECRL, RP11-1110J8.1, TET1, PGBD2, C6orf163, CHN2, ZNF154, ESRRG, PDE4DIP, TMC2, KCNJ5, CEP83, SYNPO2, SGCD,
PRDM7, RP11-526A4.1, CSRNP3, EPHA3, CHRM2, ZNF670-ZNF695, PXDNL, PCGF5, TMEM182, PRKAA2, MYOT, KCNA5, ZNF471, MYOM3, CCDC83, LRRC77P, ATF7IP2, VPS13B, GNAL, GRIA1, ID4, CTD-2554C21.2, GARNL3, TRDN, ANKLE1,
TLCD4, DRC8, ZNF559-ZNF177, GDAP1L1, ST8SIA5, RP11-358D17.1, TAC4, DPY19L2, AKAP6, NECAB1, RSU1P3, PLEKHA7, DAPK2, ARHGAP5, AKAP19, MTRFR, C2orf92, CD180, FGF1, RHEBP3, MAGI2, GPR26, NTRK3, GAB1, EFCAB5,
RGS6, C1orf105, EFCAB13, POTEC, COL21A1, PGM5, RPL21P50, SPATA1, QTMAN, STK33, CYP4V2, ZNF480, ZNF283, GOLGA2P11, FGF13, A2ML1, TRMT9B, DGKB, IYD, CTD-2293H3.3, AC008914.1, UNC13C, USH2A, OGN, MB,
MUC20, SPP2, AVIL, INPP4B, NRDE2, AC007326.1, SYNPR, MAPK4, SPATA6L, SH2D6, CHRNA2, ZNF728, AP4S1, DGCR5, SORT1, CASQ2, EXOG, ZNF91, ZNF680, RP11-33B1.1, TEX35, TRAPPC3L, GABPB2, CYP2J2, NFX1,
ACOT11, SHC4, PLA2G2C, AC024067.1, PATE4, ATCAY, TPPP, ZNF10, NHLRC2, SYCP2, AOPEP, RGS22, JAZF1, SPTLC3, B3GALT2, CCDC171, GGNBP1, MMAA, CHRM5, LPP, ENPP6, LDLRAD4, ABCA5, PLN, ZNF554,
XAF1, SPTB, PPP2R2B, ABI2, ZDHHC11B, CPEB3, AC013461.1, CYP4F11, CCDC125, ITGA1, ADH4, MAGEB10, RP11-709A23.2, CYP3A4, RASAL1, A1CF, MTCO1P35, NRIP2, KANSL1L, KIF21A, SCG3, BBIP1, GUCY2C, GCSAML, JPH2,
MARK2P4, FGF14, RP13-225O21.5, RYR2, PLXDC2, RP11-504P24.3, B3GAT1, PCDHB15, CARINH, IL5, LASP1NB, SPMIP2, FPGT-TNNI3K, GS1-124K5.2, COLEC11, CD160, C12orf76, NXNL2, MED9, ACBD7, CCDC122, RP11-80I15.1, AL023806.1, ZNF529, RP11-455G16.1,
SYNM, IFIT1B, UNC80, POPDC2, KALRN, AL354822.1, UHRF2P1, UTS2B, ANO1, PDLIM5, AP002962.1, CTD-2311M21.2, OLA1P3, CCDC169, SLC2A11, FRK, RP11-256K9.1, ABO, DTNA, RAB9B, ZNF430, RP11-548K12.1, INO80D, TMEM212, AC007679.4
